Organism: Arabidopsis thaliana
Source: Gene Ontology annotations
Aspect: molecular function
Evidence codes: IBA biological aspect of ancestor; IDA direct assay; IEA electronic annotation

Genes annotated directly (3):
- HMT2 (homocysteine methyltransferase 2): enables, IDA PMID:10747987; IBA; IEA
- HMT3: enables, IBA; IEA
- HMT-1: enables, IDA PMID:10747987; IBA; IEA

GO term: S-adenosylmethionine-homocysteine S-methyltransferase activity
Catalysis of the reaction: S-adenosyl-L-methionine + L-homocysteine = S-adenosyl-L-homocysteine + L-methionine.
Identifier: GO:0008898
Parent terms: is a S-methyltransferase activity; is a S-adenosylmethionine-dependent methyltransferase activity
